Organism: Danio rerio
Source: Gene Ontology annotations
Aspect: biological process
Evidence codes: IBA biological aspect of ancestor; IMP mutant phenotype

Genes annotated directly (3):
- myd88 (MYD88 innate immune signal transduction adaptor): acts upstream of or within, IMP PMID:28844797
- fpr1 (formyl peptide receptor 1): acts upstream of or within, IMP PMID:22980327
- syk (spleen tyrosine kinase): involved in, IBA

GO term: neutrophil activation involved in immune response
The change in morphology and behavior of a neutrophil resulting from exposure to a cytokine, chemokine, cellular ligand, or soluble factor, leading to the initiation or perpetuation of an immune response.
Identifier: GO:0002283
Parent terms: is a myeloid cell activation involved in immune response; is a neutrophil activation
